Disease: Hereditary Hemorrhagic Telangiectasia, Type 2
Species: Rattus norvegicus
Database: Rat Genome Database disease ontology annotations
Identifier: DOID:9005819
Synonyms: ACVRL1-RELATED DISORDER; HHT2 PULMONARY ARTERIAL HYPERTENSION, HEREDITARY HEMORRHAGIC TELANGIECTASIA-RELATED,; Osler-Rendu-Weber Syndrome 2; TELANGIECTASIA, HEREDITARY HEMORRHAGIC, TYPE II
Parent terms: is a hereditary hemorrhagic telangiectasia
Evidence codes: ISO sequence orthology

Genes annotated directly (2):
- Eng (endoglin): ISO from ClinVar PMID:25741868
- Acvrl1 (activin A receptor like type 1): ISO from CTD; ISO from OMIM; ISO from ClinVar PMID:10187774; 4 more
